Gene list: Intracranial Hypertension
Species: Homo sapiens
Database: Enrichr library Rare Diseases AutoRIF ARCHS4 Predictions
Set type: genes associated with a disease
Resource: https://amp.pharm.mssm.edu/geneshot/

Genes (200):
ABCD1, ABR, ACADVL, ACP2, ACP5, ACSL1, ACSM5, AFM, AGT, AGXT, ALDH2, ALDH4A1, AMPD3, APOA5, APOC1, APOC4-APOC2, APOE, ARHGAP31, ARHGEF10L, ARHGEF11, ARHGEF2, ARL8A, ATRN, BCL3, C1QA,
C1QC, C2, C3, C4A, C4B, C4BPA, C8A, C8B, C9, CCR5, CCRL2, CD14, CD163, CD68, CD81, CEBPB, CFB, CFHR5, CHMP4B, CLCN7, CLIP2, CPB2, CREG1, CSF1R, CTSA,
CTSB, CTSD, CTSL, CTSZ, CXCL16, CXCL3, CYP27A1, CYP2C8, CYP2C9, DHX58, DNM2, DOT1L, DPP7, DPYS, EHD1, EMILIN2, EPHX1, F7, F9, FAM20C, FCGRT, FGB, FGL1, FLVCR2, FOSL2,
FTCD, FTL, FURIN, GAA, GAK, GJB1, GLUD1, GM2A, GPR84, GRAMD1A, GRINA, GRN, H6PD, HPR, HPX, HSD17B6, ICAM1, IER3, IL1RN, INF2, INSIG1, IRAK2, ITIH1, ITIH4, LAMP1,
LGMN, LILRB2, LILRB4, LILRB5, LRP1, MAFG, MAN2B1, MAOB, MAPKAPK2, MAT1A, MBL2, METRNL, MGAT1, MGLL, MINK1, MMP19, MMP9, MOB3C, MST1, MTND4P20, MYO9B, NAGLU, NAPA, NFKB2, NINJ1,
NPL, NR1H3, NUCB1, OGFR, ORM1, ORM2, OSGIN1, PAH, PC, PFKFB3, PILRA, PIM3, PLAUR, PLD3, PLEKHM2, PLEKHO2, PLG, PLXND1, PNPLA6, POR, PPARD, PPP1R12C, PPP6R2, PROC, PSAP,
PXDC1, RAB20, RAB5C, RAB7B, RALGDS, RAPGEF1, RASSF4, RELB, RGL1, RNASE1, RNF19B, RP5-966M1.6, SBNO2, SDF4, SDS, SEC16B, SELENOP, SIGLEC1, SIRPA, SLC15A3, SLC22A1, SLC66A2, SLCO2B1, SOCS3, SPHK1,
SPSB1, SQOR, SRC, STAB1, TAOK2, TFE3, TICAM1, TJP2, TMBIM1, TMEM127, TMEM63B, TMT1A, TNIP1, TNS3, TOM1, TPCN1, TPP1, TRIP10, TYMP, UNC93B1, USF2, VSIG4, WBP2, WDR81, ZC3H12A
